Organism: Homo sapiens
Source: Gene Ontology annotations
Aspect: cellular component
Evidence codes: IEA electronic annotation; ISS sequence or structural similarity

Genes annotated directly (4):
- DNAAF11 (dynein axonemal assembly factor 11): is active in, IEA
- VANGL2 (VANGL planar cell polarity protein 2): located in, IEA
- MYO7B (myosin VIIB): located in, ISS
- SNX10 (sorting nexin 10): located in, IEA

GO term: apical cytoplasm
The region of the cytoplasm located at the apical side of the cell. Used in reference to animal polarized epithelial cells.
Identifier: GO:0090651
Parent terms: is a cellular anatomical structure; part of cytoplasm; part of apical part of cell
